# TCFAP2C-20176728-TROPHOBLAST STEM CELLS-MOUSE

Organism: Mus musculus (genes given as human orthologs)
Source: Harmonizome dataset ChEA Transcription Factor Binding Site Profiles
Set type: transcription factor binding site profile
Association: gene-transcription factor binding site profile associations from low-throughput or high-throughput transcription factor functional studies
Measurement: association by data aggregation

Genes (2160):
EFEMP2, ERO1A, SAXO6, AFG2A, POLG, GMFG, PRPF3, ANKRD17, SOS1, BPNT1, PIGQ, PNRC1, FOXD1, ACTR1A, STXBP6, NKAPD1, H6PD, GJB4, SLC25A32, NR4A1, FOXJ1, HROB, NPHS2, GRAMD1A, CIC,
GABARAPL2, RNF4, CDK9, GTPBP10, SMC3, PRDM16, PIKFYVE, MGA, SLC22A17, ANAPC10, SPTBN2, CALU, MTVR2, CBX8, FGFRL1, RAD18, SLC38A10, L3MBTL2, STEAP3, PLIN3, GATD1, IKZF2, FBXO6, KLC1, CDC42BPB,
STK3, DTNBP1, NTN3, ESYT3, BTG3, BCL11A, SHISA5, ACER3, GTPBP3, SOST, DNAJC28, B4GALNT1, ISL2, ACIN1, MOB2, LIPE, KCTD6, PHF13, IL25, PIGW, CYLD, PDSS2, KCNN1, MAFK, GABARAP,
ARPC1A, ATP1B3, CACNA1B, PRKAR2B, ADGRG1, RAB18, GGTA1P, BCAS2, PTPN21, DUOXA2, STEAP1, RBM14, CASS4, SLC7A8, NCAPH2, IMP3, APBA3, BNIP2, RPL8, AHCY, NAA60, MYL12A, EPN2, ETNK2, RABIF,
NF1, EPHA4, RABGGTA, SAMD4A, SPAG9, PHC1, ANKRD24, OGFOD2, FXN, KIF13A, PARD6B, RPS6KB1, SLC19A2, KRTCAP2, SLC35B1, LAMB2, SRRM1, SPTSSA, PPP1R13L, LSM3, CASKIN2, LRIG3, BAMBI, DOCK2, SOX9,
ADSS2, CNBP, RNF31, JUND, ALPK3, PTPN13, NEK3, BCL7C, KIF1B, PIGT, OSCP1, MAN2A2, CPEB2, AASDH, MTFP1, KPTN, HNRNPF, IPO5, AEBP1, SPMAP1, CCDC184, DDX54, NLGN1, GPR3, CUEDC1,
FMNL3, PCNX4, COPZ2, RAD23B, INCENP, TESMIN, SNX24, ELOVL5, NGEF, ERG, ARHGAP28, NOL11, FAM110A, CRYBA4, NRF1, RETREG3, FSTL3, LYRM4, EXT2, HEMK1, ATOX1, EEF1AKMT1, HEATR5A, MRAS, ABCC3,
SLC12A4, MIER3, PCMT1, PLD2, PCYOX1L, STRIP1, MYEF2, CDYL, HMBS, ALG13, GADD45GIP1, MIDN, KDM2B, NUAK1, AATF, FREM2, SLC40A1, CRIP2, PCOLCE, KLF11, AXIN2, ACTN2, SORBS1, CUL4B, CAB39L,
PLEKHO2, NRCAM, SCMH1, CDK14, PCGF5, COL18A1, JUNB, NOVA2, OBI1, CERS2, FAM78B, LIMD1, SLK, P3H2, FDXACB1, BRD1, STN1, DCBLD1, HYAL1, IL6ST, MLXIP, APBA1, ATP8B1, EVA1B, MMP17,
SPHK2, NANS, GLS2, IMPA1, MAD1L1, BAG1, FBXO36, DNAJA2, NAPG, NYAP1, PPP1R3C, PHC2, MAGED1, ACAD9, LRP1, DAG1, MAP2K1, MICU2, RNF2, CASC3, KDM5B, AKAP19, RPAP1, S1PR1, SOX13,
GMFB, MED29, RPS6KA1, HOXA13, EIF4G3, MYB, PNKP, ABCB8, EIF3E, PPP1R9A, ASCL1, KIF3A, CIRBP, FARP1, EDF1, NATD1, ADAP2, SHMT1, DCTN2, TRMO, LSM12, EHD1, HSPA8, LSR, SS18L1,
SSBP3, IFNGR1, OCLN, PPP1R7, ARHGAP27, HOOK2, ATF2, RRAGA, HIC1, PPIA, CYB5R3, MCM9, CHCHD5, MYO1G, ASPHD2, DPY19L3, LUC7L, DENND10, RCN2, DYNLL1, POLH, PSMC1, HNRNPC, POFUT3, RPS21,
GNG7, MUC1, PIK3CB, SLC2A5, SRPRB, R3HCC1L, PALM2AKAP2, RALGPS1, PINX1, HEATR3, SREBF1, SH3RF3, ADTRP, PHF19, CARM1, REV1, DTYMK, STRN4, PKP2, SGSM3, PIAS3, ITPK1, NOP9, SCAND1, EPHA2,
SNN, ELF5, RARG, ATG14, HDLBP, REL, MREG, EIF1AX, TMEM268, SRF, DNASE1L3, NFKBIA, EHHADH, SMG1, MGAT4A, ATF7, RFX3, LOXL3, PITPNB, HNRNPU, INTS6, DCP1A, HTRA2, PRSS23, RABEPK,
DRG1, DAD1, NINL, CDKN2AIP, SH3BGR, SLBP, CDC37, NUP58, MAGEB3, BMP4, EXOC5, GLIS3, CMTM6, PTDSS2, ECH1, ABCC4, LPAR3, AQP9, MYBL2, PPP2CA, DSG2, MSH2, GABARAPL1, RFC5, APPL2,
GFER, AFMID, SAP18, RPL31, PER2, BCL7A, NKX6-2, MGRN1, SMUG1, SDHC, GLUD1, ARHGAP8, OSER1, DSTN, RAPGEF1, SLC35B3, EGLN1, NSFL1C, ITPA, HYAL2, KMT2D, ALKBH6, CCDC126, FAF1, LUC7L3,
H3-3A, SLC25A28, BOP1, CBLL1, MKX, DUSP12, SH3PXD2B, DCAF5, EPS8L2, SH3BP4, GLCE, NIPA2, ANXA11, NT5E, MIB2, RASSF3, LIMK2, PDE6C, DDB1, MTRES1, PUS7, PRRG2, GRAMD1B, PSMD10, FBXO17,
ASPSCR1, EDEM1, C1QL4, GPRC5A, ARID4B, FADS1, LARP4B, LONP2, RBFA, MTMR9, LGALS3, BARX1, MED24, MOB4, CXXC5, GMPR2, POLR2K, PTH1R, PLEKHM1, MBNL2, HMGA1, ANLN, ETV4, RNF214, FN1,
IDH2, PSMB6, RPL38, FOLR1, IGF2BP1, NANOS3, BLOC1S6, ATL2, GLT1D1, RBMS1, STAM2, PRKAA1, OPTN, SNX3, BCL10, CDC6, FBXL19, APPL1, GRIPAP1, GPX4, SALL4, MDM4, CAP1, CHST2, ATP6V0A1,
NRSN1, HDAC6, SLC29A3, TENT5B, PLGRKT, RDX, CDH1, NOTCH4, PTBP2, IGSF8, PSMD3, B3GNT2, FTH1, SEC14L2, ARHGEF18, B3GALNT2, CYP46A1, EBF2, RTN4IP1, SDCCAG8, KLHL26, GOLM2, RASEF, MTA3, FDFT1,
RPS27A, NDUFS6, MORC2, CISH, NFIL3, FBXL14, BHLHE40, MRFAP1, PLEKHG3, ITPR3, JPT1, IRF1, PIP4K2B, SESN2, ACTR2, ARVCF, RNF220, GNG10, RAC2, RPS18, ASAP1, SIN3A, CERS5, CACNA2D2, LCP1,
ARHGEF12, PACS1, PCNT, PTP4A2, PHTF1, NR6A1, COX7A2, RPL27A, STAT3, RER1, RNF149, GZF1, NIPA1, CDC7, MAEA, MED11, CISD1, EEF1D, MTNR1A, LNX1, SARM1, LY6E, ARHGAP17, COPG1, PCSK7,
SLC6A4, SCAP, FKBP2, PAK6, SPRY2, ARHGDIA, PRPS1, EEF1G, GBA1, ARL3, SNAP29, BAZ2A, PRKRIP1, LIF, GSTK1, RIDA, BRPF1, KLF7, KEAP1, BCAT2, KAZN, PLOD1, ESRP1, LRRK1, NUP160,
AP1S2, ADAMTS8, GLT8D2, PTPRE, SLC16A13, COX5A, RALGDS, SLAIN2, SOX21, IQCF4P, C2CD2, STRADB, BRWD1, CLIC1, ARHGDIG, PCDH1, DACH1, PRPSAP2, HNRNPAB, DCLK1, KLHL21, BCOR, BMP1, CCSAP, PTPRT,
EPCAM, PLBD2, SEL1L3, PDCD4, SLC41A1, HSPB1, FCHO2, PCGF2, GATA3, SMTN, CKS2, CBX6, HOXB6, ERN1, PITPNC1, MTMR6, CCDC120, PAK2, HS3ST3B1, DGCR6, EXOC7, LAGE3, COASY, DAP3, RTN2,
CSF1R, ARID5A, SMPD3, EID2, MRPS18B, ANKFY1, MAPK1, CNOT8, INTS8, ANKS3, HPCA, BRF1, CTF1, PRMT2IP, IRAK1BP1, SLC16A1, PANK1, SHROOM3, ICA1, DNAJC22, COL4A1, ATP1A1, GRID1, SLC49A4, RUNX1,
CD47, ABR, RBM4B, PGRMC1, ID3, CALM1, LPCAT1, POGK, GNAS, FBXL3, RIPK1, ITGA3, NCBP3, AOX1, C3orf70, SELENBP1, PNMA1, SEH1L, PYCR3, GJB5, MAP2K3, POU2F1, DGKA, KPNA2, C19orf44,
BLNK, DDR1, GSTP1, CDYL2, CINP, NT5DC3, RAB5B, DNAAF19, DCAF7, CTC1, NDFIP1, PIGV, ITFG2, ENGASE, MBTPS1, NUB1, CDKN1C, GNG12, MLLT10, GTF2I, MPHOSPH8, RAB1A, LZTS2, EMC9, PYGO2,
HSP90AA1, LETM1, CTDSP2, NRP2, EFL1, ERI1, SLC25A19, HEG1, SF3B5, KPNA4, PRSS30P, ARL15, PCDHGC3, DAPK1, MRPS23, NOXO1, ELAPOR1, ABCC10, RNF11, HDIP1, RPLP1, RAB7A, NCOR2, IL13, ODC1,
KRT8, SFXN3, EIF3L, DIPK2A, AGRP, CPSF2, COPG2, PDRG1, RHOA, CDKL3, JDP2, MGARP, NPNT, AFAP1, STAM, MOXD1, ACOT1, LIFR, DIMT1, PIGN, NEK8, EAF2, SEMA3B, EIF4EBP1, JMJD6,
DNAJB1, REEP3, CCDC117, CLDN3, SLC25A36, VPS26C, CGGBP1, CHUK, LITAF, NSMCE1, CREB3L2, NECAP2, RALBP1, ATP5F1A, MON2, NIPBL, NDFIP2, CALD1, ARRB2, PARVA, TSPOAP1, RINL, C1orf52, C5orf24, DUSP7,
CACNA1D, RGS10, RPIA, BLOC1S4, ANGEL2, SLC25A20, AP5M1, POLR3K, NRXN2, RCAN1, MOAP1, BRD3, HYCC1, KTN1, P2RY6, RAB4B, GAD1, DAP, MRPL52, CLDN11, CTPS2, MSX1, ABCF3, AEN, SFXN5,
KDELR3, P2RX4, RILPL1, PPP1R15A, CDK2AP1, PABPC4, BCL2L2, NHSL1, MEDAG, OSGIN1, ELF2, CLYBL, BATF3, G2E3, GLO1, ARMH1, RAC1, ACOT8, SLC23A2, ELMOD1, HPCAL4, RB1, DMTN, OCM, RCC1,
DR1, SLC25A39, SREBF2, LRRC1, DERL2, STAG1, HOXA3, EMC10, NAB2, GTF2A1, MAP7D1, SGMS1, ATP5MG, GOLM1, SALL3, SLC38A4, FAM117A, NNT, KLK7, MCM4, POLG2, HNRNPA1, KLF5, MRPS17, FZR1,
MBLAC2, EHMT2, FCHSD2, ACTB, AQP4, RABEP1, RFFL, PRDX6, NOTCH3, KCTD10, PSMD12, SACK1G, SPATA7, CREB5, GLRX3, HSPA9, IFNAR1, KATNBL1, SCCPDH, DAXX, OSBPL3, GRHL3, SAMD8, PPP1R8, CCT6B,
RPL6, MRPS5, SLC25A13, RIGI, NLRX1, KHNYN, CPT1A, GCDH, CSRP1, MTUS1, BAHD1, GTPBP2, ETHE1, NIPSNAP3A, RAB25, GPX1, OGFOD3, C5orf52, MAPK9, SPRED1, RPS6KL1, CTNNA1, FGFR1, SECISBP2, GRB2,
KRT18, SH3BP1, FCHO1, LHFPL2, GATC, LPIN2, METTL18, MORF4L1, SIGIRR, SASH1, CARHSP1, NDUFC2, SLC30A9, COA7, COL25A1, MLANA, SMG6, SEMA4G, COG3, ST6GALNAC4, BAP1, RNPEPL1, RAMP3, KRT19, PFKFB2,
ROR1, IRF9, MYLIP, SLC26A2, ACP5, MRPL14, RGL1, RAB5IF, HEY2, HIP1, EGR3, DOK1, GATA6, HIPK1, PIK3C2A, SMG7, CDC42EP1, SLC39A4, SPRED2, IST1, INTU, KLHDC8A, COX4I1, PPM1G, HLA-DMA,
PARP14, COPRS, GPR180, LGALS1, SKA3, PRDX3, RRAS, STAT1, ILF3, PIM1, CPNE3, AMD1, MAPK6, CCNI, CASP3, SLC9A8, DEPTOR, BORCS6, RAB20, RNF103, QKI, PLA2G6, SNRK, SLC29A2, SGTA,
MAP3K6, PDGFRB, PLEKHA3, MAPK3, FBRSL1, LTO1, NSL1, SEC23A, FXR1, NUP153, PPP1R14A, DDX55, PPM1D, FNTA, ERRFI1, SLC28A3, RND2, BRAT1, DBT, METAP1, REV3L, ARHGAP19, LUC7L2, PIK3R2, SLC7A7,
ERVFRD-1, OTUD6B, RPS3A, CELF1, PLET1, PRAG1, ECE2, C1orf21, LRP4, STXBP2, KIF21A, ACTL6A, PLEKHA2, ANKRD50, ADAMTS10, CXXC4, CEP41, KCNK13, STX3, EPB41L5, RBM38, CDK6, PHF12, STRADA, PHKA1,
ARPC5, CCNA2, DGCR2, IDO2, MARVELD3, MID1, NHSL3, INVS, BCAR3, MICAL1, TEPSIN, COPS5, ERAL1, PLCD3, MAX, AZIN1, FLOT2, G3BP1, SAMD10, CAMTA2, FBXO44, PPARD, HIC2, SREK1, ATAD3A,
SLC25A35, BSPRY, POLD3, LIMS1, BTG1, CYRIB, PDE4DIP, PRKCE, ACADM, SLC16A4, BRMS1, FOXL1, CCT6A, APLP2, COX16, FADS2, MARCKS, SPEG, ILK, LDLRAP1, ALG14, ING1, AFF4, CTSO, PML,
HAX1, CDCA7, RBM39, SMAD4, SKIL, MAP4K1, DENND4B, MYH10, ARIH2, GDE1, CLCF1, SEC62, IQGAP1, RASSF4, MAP3K3, MTHFD1L, ST13, PAM, IQCB1, CCNY, ELF1, CCN1, ERP29, GOSR1, MPND,
CAMKK1, SPTBN1, SLC35E2B, ATG2A, C2orf76, AP1S1, AHCTF1, PPP3CC, CDC25C, INTS5, ERP44, APOE, MAN1C1, DUSP14, AKT1, MCL1, SEC14L1, SDC4, PAQR7, ONECUT2, ARSI, SHARPIN, SLC26A8, LAMC1, PPP2R5C,
ARHGAP29, SLC22A23, NDEL1, PABPN1, SH3BP2, DERL3, KIN, LNPEP, MYO10, ID2, CRYBA2, NFE2L3, GPATCH11, SMIM12, IGFBP5, DIAPH3, GRHL2, KLF6, PDGFA, RELL1, SLC44A2, RNPEP, PTPDC1, PPP1R14B, SRC,
RAF1, BHLHE41, CCNK, CAPN15, PCBP4, DUT, MED8, COL4A2, PARD6G, DPM1, ATN1, ABHD10, STRN3, PLEKHB2, CHMP1A, CLCN2, SLC16A6, HAUS4, CEP55, DUSP6, MED26, RAB17, NEK9, GRHL1, PTK2,
PLAT, LIN28A, HMGN1, AGER, FNDC3A, ANP32B, MFN2, PEX11B, PARP3, LRRC8B, HADHB, LDB1, PKN1, KIF24, SERPINE2, SEC23B, CDCA3, ADAM12, PERP, RALGAPA2, FMR1, ST6GALNAC2, ATP6V1F, GSX1, PACSIN1,
DOCK1, FAM149B1, ITGB4, BRD4, EMB, HES7, KLHDC2, HUNK, KCTD15, HENMT1, FAM181B, CBLN3, MAP4K4, MLLT6, SLC26A11, CCNL2, LBR, NUP133, RAB31, ARK2N, KDR, ORMDL3, EIF4ENIF1, SCD, HDGF,
MYL6B, ALKBH2, PRDM4, GNAI2, CD96, ADH1A, HOXD8, EXOC4, GPX7, KSR1, GMDS, GIPC3, COMMD10, CENPI, CEP120, HSPBAP1, LMBR1L, SSRP1, SLC39A14, SEMA4B, FAM221B, CRCP, TENT4A, DCLRE1B, RIF1,
ACBD4, EP300, MADD, SCAMP4, INHBB, LAPTM4B, GPRC5C, EPCIP, MPPE1, EZH2, INTS3, JPH1, FGF5, GALNS, ASIC2, PSTK, PGS1, ARFGAP1, ANKRD39, ACBD5, EIF4A3, SLAMF8, DCTD, PRMT2, ANKRD34A,
RHOV, IRX4, MFSD11, ATG16L1, SMAP1, STPG1, RAN, PLP2, PNP, STARD8, BNIP3L, RBBP7, PSME4, RAB36, RBAK, MOV10, RHOD, CRIP1, QRICH2, NAA25, GCM1, KLF9, DUS3L, CCT7, GNA13,
ABHD6, MEIS1, KCTD11, ANAPC11, ADAM10, BAIAP2, DDAH1, SLCO2A1, GGCT, LRP11, SHPK, PTPN3, ISLR2, FNBP1, RLIM, BAG4, ECPAS, SLC46A1, CEP68, STARD10, SORL1, KLHL22, CABP1, MTFR1L, SLX4,
DCAKD, FABP5, IL17RD, HS6ST1, SNRNP48, CHGB, POP5, ENOX1, CDIPT, PDCD6IP, HOXD9, ELOVL1, DPH2, PXMP2, MMD, PTMA, LHX9, MAP3K14, DDX17, CCN2, GRB7, ARF1, RXFP2, ITGA7, GSR,
SPOP, NUAK2, REPS1, BCL9L, KCNT1, DNMT3B, CCDC124, RAD54B, CORO1C, CASP2, GALNT10, MAN1A1, PSMG2, RAD52, PATZ1, SINHCAF, CLN6, DENND2A, ERC1, GRTP1, CLIC4, BCL2L11, NECTIN2, CASP7, FAH,
STX11, NTN4, BET1L, OCEL1, ABHD17B, RRAGC, PDXDC1, DVL3, JUP, APBB2, COX6A1, PCYT2, KCTD9, SPART, PEA15, ALAD, MCCC2, EIF4H, ARHGAP30, SF3B1, SIVA1, OAT, RAB11FIP4, RPS11, SCN8A,
AKIRIN1, MGAT5, DYSF, ESRP2, DDX59, PRRC2B, BRD2, CHP1, PSAP, LETM2, NOL10, SNX17, KCTD7, PDE4A, NRBF2, EFNA1, LTV1, LYRM2, CHRNB3, PANK3, HPS4, ADAMTS16, CLK2, NT5DC2, ATOSB,
RHOF, UTP25, MGAT1, MID1IP1, PXYLP1, G3BP2, ANKRD33B, SOD1, RPS6KB2, PNN, EPOP, INTS10, LRRC23, NEDD8, MFGE8, FADS3, CPN1, CABLES2, RPL35, EMC4, CXADR, CLIC6, HNRNPUL1, PEX5, MIEF1,
SP2, ARV1, SFMBT2, LTC4S, GRK2, RPAIN, NCOA2, GRN, SLITRK5, CTBP2, BIRC2, PRXL2A, MED21, DNAJC14, DSN1, RGL3, ID1, FKBP3, GNB2, CDV3, KPNA1, PYGB, PNPT1, ELOVL6, COMMD3,
ACP2, LIN28B, NFKBIZ, MYC, NEK2, OTUD7B, CMTM5, CNKSR3, ENC1, DUSP8, DNAAF9, IGSF3, SLC16A10, EFNA4, RIMOC1, PTPRU, S100A3, ARMC12, RNF128, SLC22A5, CTTNBP2NL, ARHGAP12, PACSIN3, SEC24B, SERTAD2,
SNED1, POLR2M, SH3GL1, FGFR4, SRSF3, REST, NFX1, DRAXIN, SLC30A6, MB21D2, LSM5, SMC4, PAX6, ATRAID, ZNRD2, MRPS16, PARP11, SMC5, DNAJA1, INCA1, HLF, CDH3, PCK2, METTL17, PPM1J,
ARL4C, GPR153, FOXP4, AKAP8, PHETA2, MPDU1, DIDO1, C1orf116, FABP3, NCK1, JAKMIP1, COL26A1, EVL, HINFP, DPAGT1, DLX3, SLC25A11, CAVIN3, PHACTR4, FUBP3, MICU1, PHACTR1, ANXA5, NEMF, NFATC1,
ALDH7A1, ARID3B, FOXA3, SMAD6, COL16A1, MRPL47, ANXA7, CAPRIN1, IREB2, NOTUM, INPPL1, IRF2, CDH22, ARL13B, EFNA3, NPC1, DPP3, HAND1, LIPH, POLE, NDC80, SLC30A3, ANXA2, ASGR2, NMRAL1,
OSGEPL1, ATP2B4, HIGD2A, SPTB, ALDH1A3, HPS6, LRRC61, CLDN7, PRCP, DNAJC25, RBPJ, SALL1, FBXW2, IL17RB, GNAQ, PPP1R35, MAST2, CCDC122, DOCK4, NRM, DIAPH1, RHOBTB2, GDF10, SPATS2L, SPHK1,
GDPD1, BCAR1, SPRYD4, CIDEB, ING5, CACNA2D3, FAM185A, SNRPD2, NDUFA5, HSD17B1, GNA11, KCNH6, COQ8A, KCNJ4, REEP6, REEP4, E2F8, CORO7, KCNJ2, PKD2L1, ILRUN, GOLGA7B, AURKA, ACY1, FADD,
CNOT11, CGA, SOX8, MYL2, S100A6, LPP, SNX22, GOT1, POMGNT1, SERTAD3, DDB2, SCAMP1, PLVAP, OVOL2, CCDC42, MEX3C, PTP4A1, EIF5, PDGFRA, ACTG1, SOX15, LMBR1, SPATA32, CYTH1, GJA3,
CSRNP1, PICALM, CRH, MAZ, SLC44A1, ELK4, RBP4, PTH2, FBXL15, SNRNP27, AAMDC, ERBB3, GIPC2, RPS6KA5, PTK2B, PPP2R3C, BCL6, ERGIC1, SELENON, SLC2A6, ACAP1, TENT2, NDE1, PSEN1, RTRAF,
NAXD, METTL3, HOXA2, HOMEZ, ARMC7, DDIT4, SLC52A3, RELT, CYP1B1, ADPGK, SNF8, EWSR1, PMP22, KAT7, MEX3D, FBXO25, CEP72, FEM1A, MAP3K1, NUP50, RGS3, DDC, RUSC2, PPM1L, HNRNPD,
EFS, SPOCK3, PLEKHA7, MTMR14, B4GALT5, PDLIM1, S100PBP, ETF1, CTSB, NEFL, ASRGL1, AKT1S1, FNDC5, CDS1, STAT5A, ABLIM1, AJUBA, S1PR2, HK2, SLC29A1, CD164, PTGES3, PDPN, MKLN1, OTX2,
METRNL, SIKE1, ANKRD34C, OXCT1, C18orf32, MEA1, ABHD11, PER1, KRTAP5-1, HS6ST3, AMT, LGALSL, RALA, SH3BP5L, KPNB1, E2F5, SLC44A3, FOXH1, MAP1S, SMURF2, BAG2, SDHD, PSME3, COQ7, PDCD5,
KAT6B, MEI4, FMC1, LEPROT, KNDC1, ARPC1B, DDX5, POLR2H, PLEKHB1, KRT9, SNAI1, ARL6IP5, PKN2, CEBPG, SRSF1, POLR2F, RAD17, PCCB, STARD13, CYFIP2, APMAP, WASHC3, EIF2AK3, SLC35D1, CDO1,
PARD3, GATA4, SNX2, TIMM29, QTRT2, PIANP, EXOSC4, DACT2, CDKN1B, LRIG2, CEP135, KAZALD1, GPR137C, CCDC77, RNFT1, PPP1R27, CCM2, MYRIP, CNNM3, MBP, SMIM15, ASB8, GIT2, ROBO4, CCNF,
IL27RA, PTGES, CIZ1, SPATA1, CNGA4, PLD5, LRRC8D, MEF2A, LSM8, PLIN2, GNL2, GOLGA7, PEX14, MMP11, RRP8, KAT14, JADE1, MAPKAPK3, MEF2D, DSE, CHRDL2, HES1, CIPC, KCNMB4, PRR7,
RHBDD3, PTBP3, ASPH, DCAF17, PFDN1, SERF2, SDF2L1, ACP3, GIGYF2, PATJ, SF3B3, HMGCL, F11R, NCOR1, NEO1, LGMN, MSANTD4, EPB41L1, AXIN1, CREBRF, NISCH, SBSN, RIN2, ARID5B, BMP8B,
MYCL, DES, CIB1, SRSF2, STXBP1, JAG2, ITGB5, CLK4, B4GALT1, DHX30, MCM8, PAQR5, SLC7A6, TRMT9B, BHLHA15, ANK1, COPS8, HUS1, IFT81, CHI3L1, DEPDC7, RAB40C, ORAI1, RAD21, API5,
HNRNPH1, PEBP1, CTU2, CLTA, GEMIN4, GSPT1, FERMT2, RNF126, STT3B, SLC2A1, BMERB1, RUVBL1, KLF16, ABCA7, SGCB, MSRB3, MYOZ3, LACC1, RTCA, POU3F1, MXD1, FBXO2, RAP2A, CCDC12, PPP1R9B,
GCLC, LSM14B, NUDT2, GRK5, PFKL, ATG5, BMAL1, NOTCH1, KIFC1, ANKRD46, ARHGAP31, MATR3, MTCH1, MARCKSL1, RNASEH2B, DTX2, HTRA1, GAB2, AGFG1, AP5S1, CANX, NIN, DAB2IP, LMCD1, CNNM2,
FGFR2, MLH1, MAP1LC3B, STK24, APPBP2, C12orf43, EED, NUP210, SLC35A3, SLC3A2, POGLUT2, NACC1, ALG12, BBC3, BMP2K, SPATS2, ACAP3, SPSB4, JMJD8, PTTG1IP, RNASE4, ENDOD1, KLC2, DTWD2, ANK3,
EDAR, PLA2G1B, CRELD2, CHKA, ALK, EXT1, MGAT4B, H1-5, SIAH1, EVA1A, PRKAB1, MRM1, MAP2K7, PLXND1, REXO1, NTMT1, KRT33A, F12, METAP1D, SLC45A4, GPD1, INPP1, HERC2, SLTM, NCOA5,
MAP7, SAA1, IGSF9, RHBDF1, GHRH, RHOG, MPP3, SHQ1, AFTPH, JAM2, CREG1, CSNK1E, SPPL3, GCNT2, RPS6KA2, SCAI, PLEKHF1, B3GNT7, FER, PSMD8, FNBP4, FBH1, RNF7, ADAM19, KDM1A,
GNMT, SLC52A1, CTDSPL, SNAPC3, LTBR, MRPL40, PLPP6, STRN, APLF, CNOT6L, NPPB, FHL2, KIF23, EEFSEC, FBXO16, EIF4E3, LRRC58, PGM1, LASP1, RYBP, IMMT, S100A13, BCL2, FRS2, SEC22A,
FGFBP3, EPB41, CBX4, PAXIP1, PAICS, MAP1LC3A, PIK3IP1, LOC102288414, JARID2, PKDREJ, ACADL, AKAP1, ERGIC2, SCARA5, CCPG1, CMTM7, EIF1B, NUDT4, FAM117B, HEY1, BNC1, LIG4, NAXE, CHAF1A, CTU1,
DIS3, GOSR2, MTG1, IVNS1ABP, FLII, AGAP2, CABLES1, PNKD, C8orf58, DCUN1D5, PEX2, RALY, DENND6B, CRLS1, DET1, BRMS1L, COBLL1, PRELID1, GJB3, SLC30A2, PPP1CC, LTAP1, NPY, BCAS3, EML3,
FIGNL1, CMTM1, RNF44, FIS1, CHORDC1, DUSP13B, NKX2-6, HERPUD2, RESF1, OAZ2, HOPX, DMRT1, FBXO21, C5orf22, ORAI3, MYL12B, CDC73, N4BP2, SLC38A2, MRPL45, SMTNL2, IFT140, GEMIN5, AP5B1, CNR2,
LARP7, PMM2, BMPR1A, RASSF1, DHX34, NUDT16, ROCK2, IFT52, BNIP1, ITPR1, EXOSC2, NXPH4, HINT1, MADCAM1, CHST12, GPALPP1, APEX1, FRAS1, MYCN, CENPP, GALC, SNX9, HMGXB3, NR4A3, SNAP91,
GIN1, CS, HARBI1, PSPC1, PLEC, RCBTB2, CENPA, PMEPA1, ANKRD10, MAP3K8, NKX2-3, GATAD2A, MINPP1, PPP6R2, MAP4K5, HBEGF, PTPN6, PRPF6, SRSF7, EIF4G1, CHAMP1, NFE2L2, PSIP1, RHOBTB3, HNRNPLL,
SLC67A1, DNTTIP1, LSM6, HOXD1, ENPP7, B4GALT6, FUCA1, CAPN2, SEC24A, CD6

Study: PMID:20176728
